MDAMB361
Homo sapiens, Harmonizome dataset CCLE Cell Line Gene Expression Profiles

Set type: cell line
Association: gene-cell line associations by differential expression of gene across cell lines
Measurement: gene expression by microarray

High expression (273):
OSTCP1, TAT, GSTA3, DDX5, TEX2, ABCA12, CCDC47, CYP2A6, CYB561, ZNF19, NAT9, TFPT, ACOX1, ALOX15B, AP2B1, CACNG4, TCN1, NHERF1, SRP68, EOLA2, MPHOSPH6, FAM47A, LRRC75B, ST6GALNAC2, TAF15,
FTSJ3, ROGDI, PSMC5, UNK, ALDH3B2, DALRD3, RABEP2, HID1, MEPE, DDX42, LINC02880, PHEX, LOC388882, CEP95, TACO1, TMEM86A, POLG2, MRPL38, CLTC, SYNGR2, PHB1, MARVELD3, SCYL2, ZNF652, PSMD12,
PRR15L, LRRC46, UBAP2, LSM14B, ATP6V0D1, GSPT1, MRPL27, GOSR1, VEZT, DNAI1, EXOC7, ACOT6, CPAMD8, DCPH1, SCGB2A2, GREB1, MROH6, CYP2B7P, SCGB1D2, ACE, LTF, EPN3, SMARCD2, UQCC4, CALML5,
FER1L4, DNASE1, ANKRD40, FMOD, KNOP1, NAA60, MUC6, PGBDF, TRIM26, DNAJA4, MFSD11, TSEN54, SLC35D4, UGT2B15, OSBPL2, GLYR1, NXPH1, CDYL2, OTOR, MRPL58, NOL3, RAD51C, GNA13, TANC2, MAGEA8,
MBOAT7, CFAP184, TFAP2B, LMX1B, METTL23, ZNF821, SLC16A14, MUCL1, KCTD2, ZDHHC8BP, MTSS2, TESK1, SAP30BP, DIABLO, BRINP2, LENG1, RHPN1-AS1, MYBPC1, CLTC-IT1, MMEL1, ADRM1, BLTP2, UBN1, CLCA2, CAPN9,
ASZ1, KRT86, RAD51B, CAPN13, ATP6AP1, ORAI1, MRPS7, CHRM1, PIP, TRH, PRLR, PGP, DBNDD1, CLN3, CTPS2, GGTLC1, ANKRD30B, NUBP2, ESR1, LLGL2, TSEN34, UBFD1, MSMB, CLDN9, PGR,
MAP2K6, TRIM37, GGCT, TSKU, NGRN, NMRAL1, EMC8, IL17RB, PRPSAP1, ARRDC1, RPS6KB1, SRARP, NKX2-5, SPDEF, ATP6V0C, S100G, COMT, STARD3, SKA2, OR51B2, EFS, SMIM14, CYP4Z2P, CDK16, PNPO,
VCP, UBE2Z, PCGF3, ADIRF, CNTNAP2, LINC00589, CTTN, LRRC59, PDXDC1, E4F1, DNPEP, IRX5, SMG8, RAB35, TRPV6, SLC25A18, PATZ1, C9orf152, PRODH, CDK12, TMEM116, SLC5A11, MIEN1, PLEKHF2, HSD17B10,
TMBIM6, PP14571, FRS2, AMBP, COX4I1, DRC4, TINCR, COPS9, PGAP3, ELAPOR1, ERBB2, ZNF263, MYRFL, APRT, GLOD5, DGCR8, ZNF787, ABAT, TEAD3, SLC2A10, C16orf89, SPSB3, PPP1R3D, TRIM47, CDH23,
DHRS13, DNAJA1, CASKIN2, PNMT, BCAM, FGD3, H2AJ, BAMBI, KIF25-AS1, RGL2, TGFB3, G6PD, FAM219A, MAGED2, PROSER3, GGA3, XYLT2, PAXX, ZG16B, EZHIP, VAC14, TRIL, EPS8L1, USP10, PPP2R2C,
GRB2, PDPK1, HS6ST3, AKR1C4, RTN4RL1, FBP1, DHRS2, ESRP2, FGFR4, HOXC10, BPIFB1, KRT83, PTRH2, CREB3L4, CXCL17, ZNF444, ZMYND8, DHX40, POLDIP2, RMND1, RAP1GAP, MRPS34, CCDC170

Low expression (143):
SPACA7, SLC6A1, MAGEB6, KCND3, ERICH3, TNIP3, MMP27, LRGUK, OTOF, GRIA4, CNPY1, PTPRC, FRS3, DEFB121, AGTR2, LOC340017, EPPIN, POU5F1P3, OR12D2, TDRD9, TAS2R40, C17orf100, CDX4, SMR3A, TAS2R3,
DRAXIN, L3MBTL1, IGSF11-AS1, TMEM31, LINC00619, ABCA6, OR51E1, TRIM69, PTDSS2, PPP2CB, IFI27L1, RIC8A, MYO1H, COL11A1, OR7C1, MAP3K7CL, LINC01554, ALPI, WRN, KIRREL3-AS3, CHD2, NME8, NTN3, SAMSN1, IL10RB,
HORMAD1, DACT2, FUT4, ZNF37BP, KANK4, DNAI4, TRPC7, UBE2DNL, OR1G1, TAAR9, BECN1, MORC1, ZFYVE26, DNTTIP1, RELN, TMEM35A, S100A7A, RPLP2, LOC93432, WIPF2, EPHA6, IGHV4-34, H2BW2, IL33, ZC2HC1B,
MUCL3, VAMP4, D21S2088E, LINC00320, TRAV24, COL26A1, MS4A6E, ADGRA1, UBE2U, LOC90246, UCP3, CIMAP1C, BET1, SEPTIN4, LOC100506388, ZNF624, PROM1, SLC22A13, LCE2B, MCHR1, TPP1, ATOH7, DCAF12L1, FAM169BP, PRORSD1P,
SLC5A7, GPR45, SNHG6, CTSE, LOC100507506, ASB15, LOC284837, GRM1, CYP2C18, SEC14L3, PAPPA2, GALP, PURG, HSD3B2, SNAP91, VWA3B, PIGH, ASB2, FBXO4, CCR6, CP, RSPH4A, NAV2-AS4, TM4SF4, EHBP1,
SLC22A2, ASB17, COL19A1, FXYD7, GAD2, RASGEF1C, CCDC89, CCL16, PLXDC1, FGL1, OR51E2, SLC71A1, TMEM52, VNN3P, CSH1, SLC22A1, SPIDR, MMP12
